Organism: Homo sapiens
Source: miEAA, HMDD precursor

microRNAs (45):
hsa-mir-28 hsa-mir-96 hsa-mir-455 hsa-mir-125a hsa-mir-33a hsa-mir-142 hsa-mir-92a-1 hsa-mir-339 hsa-mir-130a hsa-mir-511 hsa-mir-146b hsa-mir-150 hsa-mir-197 hsa-mir-126 hsa-mir-5586 hsa-mir-222 hsa-mir-18a hsa-mir-198 hsa-mir-200c hsa-mir-520c hsa-mir-21 hsa-mir-23a hsa-mir-129-2 hsa-mir-34a hsa-mir-155
hsa-mir-223 hsa-mir-520d hsa-mir-147b hsa-mir-214 hsa-mir-342 hsa-mir-10a hsa-mir-19a hsa-mir-127 hsa-mir-20a hsa-mir-17 hsa-mir-221 hsa-mir-1236 hsa-mir-224 hsa-mir-378a hsa-mir-451a hsa-mir-1234 hsa-mir-129-1 hsa-mir-19b-1 hsa-mir-147a hsa-mir-296

microRNA set: Lymphoma, Large B-Cell, Diffuse
